Organism: Mus musculus
Source: MSigDB 2026.2.Mm, Mammalian Phenotype Ontology

Members (15):
- Bmal1 (basic helix-loop-helix ARNT like 1)
- Clock (clock circadian regulator)
- Dbp (D site albumin promoter binding protein)
- Fyn (Fyn proto-oncogene, Src family tyrosine kinase)
- Gpr82 (G protein-coupled receptor 82)
- Hrh1 (histamine receptor H1)
- Kansl1 (KAT8 regulatory NSL complex subunit 1)
- Lepr (leptin receptor)
- Magel2 (MAGE family member L2)
- Npsr1 (neuropeptide S receptor 1)
- Nr2f6 (nuclear receptor subfamily 2, group F, member 6)
- Opn4 (opsin 4 (melanopsin))
- Per2 (period circadian clock 2)
- Pth2r (parathyroid hormone 2 receptor)
- Tlr2 (toll-like receptor 2)

Gene list: MP_ABNORMAL_LOCOMOTOR_CIRCADIAN_RHYTHM
any anomaly in the rhythm of the locomotor activity of an organism during its 24 hour activity cycle
Exact source: MP:0020477
